microRNA set: Slc12a5
Species: Mus musculus
Database: miEAA, NPInter mature

microRNAs (2):
mmu-miR-6240, mmu-miR-96-5p
